Organism: Mus musculus (genes given as human orthologs)
Source: Harmonizome dataset MPO Gene-Phenotype Associations
Set type: phenotype
Association: gene-phenotype associations from phenotyping studies of knockout mice
Measurement: association by various assays depending on phenotype

Genes (33):
PORCN, HHAT, HOXA13, NABP2, COL1A1, TCF7L1, SALL1, ZBTB16, SHH, RSPO2, LMBR1, CREBBP, WNT7A, LRP4, OTOP3, HOXD12, IFT140, FREM2, LRP6, TBX3, PRDM1, NCOA6, CYP26B1, GREM1, FMN1,
RPL38, PITX1, SP6, FBXW4, NUBP1, RFNG, GAS1, FGFR1

Gene list: oligodactyly
A developmental defect resulting in the presence of fewer than the normal number of digits. (Human Phenotype Ontology, HP_0012165)
Link: http://www.informatics.jax.org/searches/Phat.cgi?id=MP:0000565
